Organism: Caenorhabditis elegans
Source: WormBase anatomy annotations

Genes expressed here (104):
- dop-6 (G-protein coupled receptors family 1 profile domain-containing protein): WBPaper00050525; WBPaper00060815
- pat-4 (Integrin-linked protein kinase homolog pat-4): uncertain, WBPaper00044579
- tmc-1 (Transmembrane channel-like protein 1): WBPaper00041946
- ceh-9 (Homeobox protein ceh-9): WBPaper00060123; WBPaper00060815
- glb-5 (Globin domain-containing protein): WBPaper00032998
- sul-2 (Sulfatase N-terminal domain-containing protein): WBPaper00060837
- die-1 (C2H2-type domain-containing protein): WBPaper00024291
- dyf-3 (Clusterin-associated protein 1 homolog): WBPaper00024960 | enriched, WBPaper00061340
- che-3 (Cytoplasmic dynein 2 heavy chain 1): WBPaper00004136 | enriched, WBPaper00061340; WBPaper00065841
- lin-41 (Protein lin-41): WBPaper00061922
- elpc-3 (Elongator complex protein 3): WBPaper00034713
- cho-1 (High-affinity choline transporter 1): WBPaper00049020; WBPaper00060815
- nlp-7 (Neuropeptide-like protein 7): WBPaper00024671
- srsx-28 (G-protein coupled receptors family 1 profile domain-containing protein): WBPaper00053510 | enriched, WBPaper00065841
- lin-11 (Protein lin-11): WBPaper00003025; WBPaper00004906; WBPaper00049020; 3 more
- nhr-36 (Nuclear hormone receptor E75): WBPaper00024671
- npr-2 (G-protein coupled receptors family 1 profile domain-containing protein): WBPaper00046166
- ntr-2 (Nematocin receptor 2): WBPaper00041684
- lgc-56 (Ligand-Gated ion Channel;Ligand-gated ion channel 50): WBPaper00060815
- vhl-1 (von Hippel-Lindau tumor suppressor homolog): WBPaper00053515
- pdfr-1 (Calcitonin receptor-like protein 1): WBPaper00060815
- elpc-1 (Elongator complex protein 1): WBPaper00034713
- csk-1 (Serine-threonine/tyrosine-protein kinase catalytic domain-containing protein;Tyrosine-protein kinase csk-1): WBPaper00005681
- aho-3 (Alpha/beta hydrolase domain-containing protein aho-3): WBPaper00040997
- efn-2 (Ephrin RBD domain-containing protein): WBPaper00044067 | enriched, WBPaper00061340
- cat-1 (Major facilitator superfamily (MFS) profile domain-containing protein): WBPaper00003348 | enriched, WBPaper00065841
- ncs-1 (Neuronal calcium sensor 1): WBPaper00004666 | enriched, WBPaper00061340
- gpa-18 (G Protein, Alpha subunit): WBPaper00060815 | enriched, WBPaper00061340; WBPaper00065841
- srd-15 (G-protein coupled receptors family 1 profile domain-containing protein): WBPaper00053510
- mab-3 (Protein male abnormal 3): WBPaper00004324; WBPaper00055982
- odr-3 (Guanine nucleotide-binding protein alpha-17 subunit): WBPaper00002996; WBPaper00024365 | enriched, WBPaper00061340; WBPaper00065841
- nlp-3 (Neuropeptide-Like Protein): WBPaper00004975; WBPaper00056096 | enriched, WBPaper00061340; WBPaper00065841
- srx-12 (G-protein coupled receptors family 1 profile domain-containing protein): WBPaper00053510 | enriched, WBPaper00061340; WBPaper00065841
- cat-4 (GTP cyclohydrolase 1): WBPaper00005354 | enriched, WBPaper00061340
- xbx-9 (XK-related protein): WBPaper00053550 | enriched, WBPaper00065841
- mps-3 (MiRP K channel accessory Subunit): WBPaper00025063
- nphp-4 (uncharacterized protein): WBPaper00024994 | enriched, WBPaper00061340; WBPaper00065841
- lite-1 (High-energy light unresponsive protein 1): WBPaper00046411
- egl-30 (Guanine nucleotide-binding protein subunit alpha): WBPaper00041990
- dkf-1 (Serine/threonine-protein kinase dkf-1): WBPaper00027322
- ttx-7 (Inositol monophosphatase ttx-7): WBPaper00028886 | enriched, WBPaper00061340
- daf-25 (Dauer abnormal formation protein 25): WBPaper00037836
- kvs-1 (BTB domain-containing protein): WBPaper00005801
- src-1 (Tyrosine protein-kinase src-1): WBPaper00005681
- npr-5 (G-protein coupled receptors family 1 profile domain-containing protein): WBPaper00033064
- gpa-13 (Guanine nucleotide-binding protein alpha-13 subunit): WBPaper00003465; WBPaper00060815 | enriched, WBPaper00061340 | uncertain, WBPaper00024365
- ceh-57 (Homeobox domain-containing protein): WBPaper00060123 | enriched, WBPaper00061340; WBPaper00065841
- gpa-3 (Guanine nucleotide-binding protein alpha-3 subunit): WBPaper00002707; WBPaper00060815 | enriched, WBPaper00061340; WBPaper00065841
- dylt-1 (DYnein Light chain (Tctex type)): WBPaper00039784 | enriched, WBPaper00061340
- srt-70 (Serpentine Receptor, class T): WBPaper00053510 | enriched, WBPaper00061340; WBPaper00065841
- odr-4 (Odorant response abnormal protein 4): WBPaper00003063; WBPaper00044965 | enriched, WBPaper00061340
- trak-1 (HAP1 N-terminal domain-containing protein): WBPaper00031987
- unc-17 (Vesicular acetylcholine transporter unc-17): WBPaper00049020
- ins-7 (Insulin-like peptide 7;putative insulin-like peptide beta-type 4): WBPaper00041975
- R102.2 (DUF4440 domain-containing protein): WBPaper00024994 | enriched, WBPaper00061340; WBPaper00065841
- srb-6 (Serpentine receptor class beta-6): WBPaper00002314; WBPaper00060815
- C33A12.4 (TFIP11): WBPaper00024994 | enriched, WBPaper00061340; WBPaper00065841
- daf-2 (Insulin-like receptor subunit beta;Protein kinase domain-containing protein;receptor protein-tyrosine kinase): WBPaper00045124
- nhr-67 (Nuclear hormone receptor family member nhr-67): WBPaper00035106
- lin-29 (C2H2-type domain-containing protein;Zinc finger transcription factor lin-29): WBPaper00055982
- che-7 (Innexin): WBPaper00034741 | enriched, WBPaper00061340
- mps-2 (MiRP K channel accessory Subunit): WBPaper00025063
- bas-1 (Aromatic-L-amino-acid decarboxylase): WBPaper00024422; WBPaper00060815 | enriched, WBPaper00061340
- mgl-3 (G-protein coupled receptors family 3 profile domain-containing protein): WBPaper00032082; WBPaper00060815
- srd-1 (Serpentine receptor class delta-1): WBPaper00002314; WBPaper00056274
- flp-6 (QQDSEVEREMM): uncertain, WBPaper00006052
- flp-12 (FMRF-Like Peptide): WBPaper00060815
- tba-9 (Tubulin alpha chain): WBPaper00036195
- tax-6 (Serine/threonine-protein phosphatase 2B catalytic subunit): WBPaper00005148
- arrd-4 (Arrestin C-terminal-like domain-containing protein): WBPaper00060815 | enriched, WBPaper00061340
- elc-2 (Elongin-C): WBPaper00053515 | enriched, WBPaper00061340; WBPaper00065841
- osm-6 (Intraflagellar transport protein 52 C-terminal domain-containing protein): WBPaper00002980 | enriched, WBPaper00061340; WBPaper00065841
- osm-9 (Ion transport domain-containing protein): WBPaper00002930
- snf-5 (Sodium-dependent transporter snf-5): WBPaper00042235
- srsx-29 (G-protein coupled receptors family 1 profile domain-containing protein): WBPaper00053510 | enriched, WBPaper00065841
- dpy-14 (Nematode cuticle collagen N-terminal domain-containing protein): WBPaper00027121
- gpa-10 (Guanine nucleotide-binding protein alpha-10 subunit): WBPaper00003465 | enriched, WBPaper00065841
- hlh-3 (Helix-loop-helix protein 3): WBPaper00053860 | enriched, WBPaper00061340
- mod-5 (Transporter): WBPaper00038521
- srt-68 (Serpentine Receptor, class T): WBPaper00053510
- ceh-30 (Homeobox protein ceh-30): WBPaper00060123 | enriched, WBPaper00061340
- pnc-1 (nicotinamidase): WBPaper00045161 | enriched, WBPaper00061340
- mps-1 (MiRP K channel accessory Subunit): WBPaper00005801 | enriched, WBPaper00065841
- qdpr-1 (Dihydropteridine reductase): WBPaper00046585 | uncertain, WBPaper00044605
- egl-43 (Zinc finger protein egl-43): WBPaper00003422 | enriched, WBPaper00061340
- ocr-2 (Ion transport domain-containing protein): WBPaper00005350; WBPaper00024918 | enriched, WBPaper00061340; WBPaper00065841
- syg-1 (Ig-like domain-containing protein;Synaptogenesis protein syg-1): WBPaper00033047
- ins-1 (Insulin-like peptide INSL5): WBPaper00028757
- srh-142 (Serpentine Receptor, class H): WBPaper00046333; WBPaper00053510 | enriched, WBPaper00065841
- srxa-1 (G_PROTEIN_RECEP_F1_2 domain-containing protein): WBPaper00053510
- osm-3 (Osmotic avoidance abnormal protein 3): WBPaper00002154 | enriched, WBPaper00061340; WBPaper00065841
- inx-19 (Innexin-19): WBPaper00029404; WBPaper00041675
- ceh-48 (One cut domain family member): WBPaper00060123 | enriched, WBPaper00061340
- lst-1 (Lateral signaling target 1 protein): WBPaper00006194
- ceh-41 (Homeobox domain-containing protein): WBPaper00060123 | enriched, WBPaper00061340
- tph-1 (Biopterin-dependent aromatic amino acid hydroxylase family profile domain-containing protein): WBPaper00003903; WBPaper00028350; WBPaper00031671; 6 more | enriched, WBPaper00065841
- flp-34 (FMRF-Like Peptide): WBPaper00059878 | enriched, WBPaper00061340
- mapk-15 (Mitogen-activated protein kinase 15): WBPaper00051560; WBPaper00053550 | enriched, WBPaper00061340
- ntr-1 (G-protein coupled receptors family 1 profile domain-containing protein;Nematocin receptor 1): WBPaper00041683; WBPaper00041684
- nmur-1 (G-protein coupled receptors family 1 profile domain-containing protein): WBPaper00059641
- flp-21 (GLGPRPLRF-amide): WBPaper00033058; WBPaper00050713
- odr-8 (Ufm1-specific protease): WBPaper00044965 | enriched, WBPaper00061340
- lag-1 (Suppressor of hairless protein homolog): WBPaper00061641 | enriched, WBPaper00061340
- ceh-19 (Homeobox protein ceh-19): WBPaper00041911; WBPaper00060123 | enriched, WBPaper00061340

Genes expressed here: WBPaper00024994 | enriched, WBPaper00061340 (5):
cank-26 dyf-11 K07C11.10 nphp-1 Y55D5A.1

Genes expressed here: WBPaper00060123 (13):
- ceh-21 (Homeobox protein ceh-21)
- ceh-23 (Homeobox protein ceh-23)
- ceh-89 (Homeodomain-only protein)
- ceh-100 (Homeobox domain-containing protein)
- ceh-88 (Homeobox domain-containing protein)
- ceh-39 (Homeobox protein ceh-39)
- ceh-38 (Homeobox protein ceh-38;One cut domain family member)
- ceh-44 (Homeobox protein cut-like ceh-44)
- zfh-2 (Zinc Finger and Homeobox;Zinc finger homeobox protein 4;Zinc finger protein)
- nsy-7 (Transcription factor nsy-7)
- ceh-58 (Homeobox domain-containing protein)
- ceh-82 (Homeobox domain-containing protein)
- ceh-74 (Homeobox domain-containing protein)

Genes expressed here: enriched, WBPaper00061340 (388):
acs-13 affl-1 AH9.3 amt-2 anoh-1 aqp-12 arf-6 arl-13 arl-3 B0228.1 B0250.18 bath-39 bbs-1 bbs-2 bbs-4 bbs-5 bbs-9 bkip-1 C01H6.3 C03C10.2 C03C10.5 C03F11.4 C04A11.2 C04E7.3 C06E2.1
C06E2.2 C06E7.4 C08F1.6 C14A11.5 C14E2.4 C14E2.5 C14E2.6 C17E4.1 C17E4.19 C17E4.2 C17E4.20 C17H11.2 C18D11.7 C23G10.10 C24H12.2 C25B8.8 C25E10.10 C26G2.2 C27A2.7 C33E10.1 C34F6.5 C34F6.7 C35D10.12 C35E7.11 C35E7.2
C39B10.1 C40A11.6 C41A3.2 C42D4.18 C43H6.6 C44B11.1 C44B11.6 C48B4.3 C50B8.4 C54G6.2 catp-3 ccch-2 ccep-135 cdkl-1 cec-8 ceh-62 ceh-90 ceph-41 cert-1 ces-1 cest-29 cey-4 cfap-20 cfap-36 che-10
che-11 che-13 che-2 cka-2 cla-1 clc-7 clp-6 cls-1 cnnm-1 cog-1 cpb-2 cpna-4 cwp-2 cyp-34A6 cyp-43A1 daf-19 daf-3 daf-7 del-2 del-3 dnj-25 dop-3 dro-1 dyf-1 dyf-13
dyf-17 dyf-18 dyf-19 dyf-5 dyf-6 dyf-7 dylt-2 dzpr-1 E02A10.3 efn-4 egl-46 eri-6 ethe-1 eva-1 F01E11.3 F07C6.4 F08C6.5 F09E5.12 F10C1.9 F13E9.11 F17A9.4 F18A11.5 F18E9.1 F18G5.1 F19G12.3
F22F1.2 F25E5.16 F29A7.8 F33A8.7 F33E2.10 F33E2.5 F35C11.4 F38B7.10 F38B7.3 F40H3.1 F41E7.9 F42G2.5 F44E5.4 F44E5.5 F46C5.9 F46H5.5 F47G4.5 F48E3.9 F49H12.3 F52E4.5 F53B1.2 F53C3.4 F53G12.4 F54B8.4 F54D5.9
F54H5.14 F55A4.3 F55D12.1 F58F9.1 F59B10.2 famh-161 fbxa-103 fbxa-24 fbxa-27 fbxa-69 fbxa-81 fbxb-100 fbxb-106 fbxb-107 fbxb-108 fbxb-115 fbxb-18 fbxb-19 fbxb-26 fbxb-44 fbxb-45 fbxb-67 fbxb-69 fbxb-70 fbxb-77
fbxb-78 fbxb-8 fbxc-15 fbxc-17 fbxc-20 fbxc-25 fbxc-53 flp-19 flp-24 fmi-1 fmil-1 gasr-8 glb-12 glb-25 gogo-1 gpa-2 gst-39 H04J21.1 H06I04.5 H10D18.1 H41C03.3 hda-2 hda-5 hlh-14 hot-4
hsd-2 hsp-16.2 hsp-16.41 hsp-16.48 ife-1 ift-20 ift-43 igcm-1 inpp-1 ins-18 ist-1 jbts-14 jmjd-5 K02B12.2 K07E3.9 K07H8.12 K08C7.4 K08E7.6 K12H6.12 kcnl-2 klp-13 kqt-1 lact-4 lelo-3 lim-4
lntl-1 M01A8.1 M01D1.12 magu-2 math-34 meic-1 met-1 mfb-1 mks-1 mks-2 mks-3 mksr-1 mksr-2 mlh-1 nhr-105 nhr-11 nhr-125 nhr-137 nhr-138 nhr-157 nhr-197 nhr-230 nhr-236 nhr-258 nhr-283
nhr-47 nhr-51 nhr-52 nlp-1 nlp-35 nlp-68 npr-7 nssp-1 nssp-28 nssp-5 nssp-78 nssp-80 nssp-81 nstp-6 nud-1 osm-5 osta-1 paf-1 pcmd-1 PDB1.1 pdl-1 pkc-2 plx-2 pqn-15 ptb-1
ptp-1 ptp-8 qui-1 R01E6.7 R04E5.7 R07B7.6 R07E5.17 rab-28 ral-1 rep-1 rgs-3 rip-1 rom-2 rpi-2 rund-1 sax-7 sbt-1 sdz-14 sft-1 snf-1 snt-1 spi-2 spig-12 srg-7 srh-200
sri-47 sri-48 srp-6 srt-67 srt-69 ssr-2 sti-1 sto-1 sto-3 str-109 syd-9 T01B10.5 T01D3.3 T02C1.2 T02E9.5 T05G5.5 T10B5.4 T13A10.2 T13C2.7 T14B1.1 T19D12.6 T21B4.15 T24B8.7 T28C12.6 tag-4
talp-3 tbb-4 tbc-20 tbc-7 tcl-2 tctn-1 tkr-3 tmem-107 tmem-138 tmem-145 tmem-17 tmem-189 tmem-218 tmem-231 tpan-1 tppp-1 trpp-4 trx-1 trx-4 ttbk-7 ttc-39B uba-1 ugt-50 unc-2 unc-33
unc-83 W04A8.3 wdr-60 xbx-1 xbx-4 Y102A11A.2 Y102A11A.9 Y106G6H.13 Y113G7A.14 Y13C8A.1 Y37F4.5 Y38H6C.24 Y39A1A.27 Y39B6A.9 Y44E3A.1 Y47G6A.32 Y50C1A.2 Y52B11B.1 Y53G8AL.1 Y53G8AM.4 Y54F10BM.9 Y66D12A.30 Y6B3B.1 Y71F9AL.6 Y73F8A.5
ZC13.10 ZC21.10 ZC328.3 ZC373.5 zhp-3 ZK1236.9 ZK287.1 ZK430.5 ZK792.7 ZK809.5 ZK994.6 znf-474 zyg-8

Genes expressed here: enriched, WBPaper00061340; WBPaper00065841 (63):
- bbs-8 (Tetratricopeptide repeat protein 8)
- C04E6.8 (DUF4440 domain-containing protein)
- C27A2.8 (Protein sleepless)
- C39D10.5 ('chromo' domain containing protein)
- C56G2.9 (DUF4604 domain-containing protein)
- ccep-290 (uncharacterized protein)
- daf-10 (Intraflagellar transport protein 122 homolog)
- daf-28 (uncharacterized protein)
- dhhc-11 (Palmitoyltransferase)
- dyf-2 (WD repeat-containing protein dyf-2)
- F10E9.1 (uncharacterized protein)
- F20G2.6 (uncharacterized protein)
- F27C1.11 (Doublecortin domain-containing protein)
- F44G4.7 (uncharacterized protein)
- F48E3.6 (DUF4220 domain-containing protein)
- F49E12.8 (Protein phosphatase inhibitor 2)
- F58B4.6 (Activin_recp domain-containing protein)
- fkh-8 (Forkhead box protein pes-1)
- gpc-1 (Guanine nucleotide-binding protein subunit gamma)
- gst-40 (Glutathione S-transferase)
- hot-9 (Homolog of Odr-2 (Two))
- ift-139 (Tetratricopeptide repeat protein 21 homolog)
- ift-74 (Intraflagellar transport protein 74 homolog)
- ift-81 (Intraflagellar transport protein 81 homolog)
- ifta-1 (Anaphase-promoting complex subunit 4-like WD40 domain-containing protein)
- ifta-2 (Intraflagellar transport associated protein 2)
- K04F10.2 (Protein KATNIP homolog)
- K08H10.10 (uncharacterized protein)
- lgc-20 (Neurotransmitter-gated ion-channel ligand-binding domain-containing protein)
- maph-9 (Protein maph-9)
- mks-5 (Protein fantom)
- mks-6 (C2 domain-containing protein)
- nekl-1 (non-specific serine/threonine protein kinase)
- nhr-158 (Nuclear Hormone Receptor family)
- nhr-167 (Nuclear hormone receptor family member nhr-167)
- nlg-1 (Carboxylesterase type B domain-containing protein;Neuroligin-1)
- nssp-63 (CC domain-containing protein;UPAR/Ly6 domain-containing protein)
- osm-1 (Intraflagellar transport protein osm-1)
- osm-12 (BBSome complex member bbs-7)
- R01H2.8 (uncharacterized protein)
- R102.1 (DUF4440 domain-containing protein)
- rpi-1 (Protein rpi-1)
- srg-53 (Serpentine receptor class gamma-53)
- srsx-6 (G-protein coupled receptors family 1 profile domain-containing protein)
- srw-87 (G-protein coupled receptors family 1 profile domain-containing protein)
- T02G5.3 (EF-hand domain-containing protein)
- T05C12.8 (ANK_REP_REGION domain-containing protein)
- T06G6.3 (Coiled-coil domain-containing protein 146)
- tba-5 (Tubulin alpha chain)
- ttll-11 (Tubulin polyglutamylase ttll-11)
- tub-1 (Tubby protein homolog 1)
- twk-14 (Potassium channel domain-containing protein)
- W09H1.1 (DSPc domain-containing protein;Tyrosine-protein phosphatase domain-containing protein)
- wdr-54 (WD repeat-containing protein 54 beta-propeller domain-containing protein)
- xbx-3 (X-BoX promoter element regulated)
- Y17D7B.10 (uncharacterized protein)
- Y22D7AL.16 (C2H2-type domain-containing protein)
- ZC13.2 (uncharacterized protein)
- ZC132.11 (Serpentine Receptor, class Z)
- ZC132.3 (Serpentine Receptor, class Z)
- zchc-1A (Zinc finger C2HC domain-containing protein zchc-1A)
- ZK682.7 (uncharacterized protein)
- ZK813.5 (G-protein coupled receptors family 1 profile domain-containing protein)

Genes expressed here: enriched, WBPaper00065841 (114):
srj-18, scd-2, Y41E3.5, srbc-40, R11F4.2, grd-12, sdpn-1, Y7A5A.7, spe-49, F38B7.11, C09G1.2, srh-129, srb-13, D2063.1, scav-4, R53.8, Y67D8B.2, Y55F3AM.11, T24E12.11, F15H9.7, srj-17, F45E12.6, ZC132.9, Y50D4B.1, F02C12.2,
cbn-1, F49D11.3, F27E5.5, srv-28, F28D1.6, C15H9.3, srx-11, fbxb-72, srv-27, F02D8.1, srn-1, C01G5.5, C27H5.6, H05L14.2, ZK418.11, W01A8.7, tsp-6, C01G12.7, srt-64, R10F2.4, fbxa-36, T08A9.13, C36C9.5, Y9D1A.1, W05E10.2,
srsx-35, T28F4.8, R05H10.7, W05F2.7, D1081.4, srt-65, F20A1.4, B0222.1, kqt-3, srsx-27, F57C7.4, nssp-67, C15C7.4, gpa-6, C09B8.4, T05E7.4, srd-54, linc-56, R02F11.2, F27C1.13, Y55H10A.2, srv-32, sre-12, srx-18, B0310.3,
K02F6.8, srv-31, T24E12.10, kvs-4, nhr-44, Y70C5A.2, dgs-1, M04D8.7, srbc-41, xbx-5, srx-137, ZK418.2, K02F6.5, M7.12, T10G3.4, pho-6, K09C8.8, srd-33, W04A4.6, srsx-32, Y41E3.6, ugt-18, H37A05.2, C02G6.3, F13H10.9,
Y9D1A.2, nyn-3, F20D6.8, T22F7.1, C08E8.3, srsx-5, cyp-36A1, C33B4.4, ins-24, ZC239.5, B0024.15, ser-5, frpr-18, dhs-16

Further genes annotated to more specific terms (4):
- arr-1 (Beta-arrestin arr-1)
- arrd-6 (Arrestin C-terminal-like domain-containing protein)
- hda-4 (Histone deacetylase 4)
- pam-1 (Puromycin-sensitive aminopeptidase)

Structure: ADFL
Amphid neuron, prob. chemosensory
Identifier: WBbt:0004003
Parent terms: is a lateral ganglion left neuron; is a ADF; is a head neuron; is a embryonic cell; part of amphid left sensillum
Child terms with annotated genes: amphid process (5)
